subacute delirium
Saccharomyces cerevisiae S288C, Alliance of Genome Resources disease annotations

A disorder characterized by CONFUSION; inattentiveness; disorientation; ILLUSIONS; HALLUCINATIONS; agitation; and in some instances autonomic nervous system overactivity. It may result from toxic/metabolic conditions or structural brain lesions. (From Adams et al., Principles of Neurology, 6th ed, pp411-2)

Identifier: DOID:8645
Synonyms: delirium; Delirium of Mixed Origin; Mixed Origin Delirium; mixed origin deliriums; subacute deliriums
Parent terms: is a cognitive disorder; is a substance-induced psychosis; is a Confusion
Evidence codes: IEA electronic annotation

Associated genes (4):
- KSS1 (mitogen-activated serine/threonine-protein kinase KSS1): implicated via orthology, IEA based on Mapk1 (Rno), Mapk3 (Rno)
- FUS3 (mitogen-activated serine/threonine-protein kinase FUS3): implicated via orthology, IEA based on Mapk1 (Rno), Mapk3 (Rno)
- SCH9 (serine/threonine protein kinase SCH9): marker via orthology, IEA based on Akt1 (Rno)
- ABF2 (DNA-binding protein ABF2): marker via orthology, IEA based on Hmgb1 (Rno)
